Organism: Homo sapiens
Source: Enrichr library TRANSFAC and JASPAR PWMs
Set type: genes with a predicted binding motif of a transcription factor near the promoter
Resource: http://jaspar.genereg.net/html/DOWNLOAD/

Genes (1426):
SEPTIN1, A2ML1, A4GALT, AAAS, ABCC12, ABHD12, ABHD14A, ABHD16A, ABHD17A, ABL2, ABR, ABRAXAS2, ACACA, ACAP2, ACAT1, ACBD4, ACP3, ACRBP, ACTN4, ACTR3B, ACTR5, ACY3, ACYP2, ADA2, ADAM33,
ADAMTS13, ADAT3, ADCK1, ADD3, ADGRE5, ADRB3, AFAP1, AGFG2, AGMAT, AHCY, AIF1, AIP, AKR1A1, ALAD, ALDH1L2, ALDH2, ALDH7A1, ALDOA, ALG14, ALOX15B, ALYREF, AMBRA1, AMER3, AMHR2, AMPD3,
AMT, ANAPC5, ANK2, ANKFY1, ANKLE1, ANKLE2, ANKRD26, ANKRD34A, ANKRD35, ANKRD54, ANKUB1, ANXA6, ANXA8, ANXA8L1, ANXA9, AP1M2, AP3D1, AP3S2, APBA1, APH1A, APOC4, APOL2, AQP8, ARHGAP27, ARHGAP8,
ARHGAP9, ARHGEF15, ARHGEF18, ARHGEF39, ARIH2, ARL2BP, ARL9, ARMC1, ARPC2, ARPC5L, ARSL, ART1, ART5, ASCL4, ASPSCR1, ATAD2B, ATF3, ATF7IP, ATG101, ATG2A, ATL3, ATP13A1, ATP5IF1, ATP5MC1, ATP5MGL,
ATP6V1H, ATP8A2, AWAT2, B3GAT3, B3GNT8, B4GALT3, BABAM1, BAX, BAZ1A, BAZ1B, BBC3, BCL2A1, BCL2L12, BCL7B, BCS1L, BDKRB1, BIRC5, BIRC8, BLOC1S1, BLOC1S3, BNIP1, BORCS5, BPNT1, BRCA2, BRDT,
BRF1, BRK1, BSG, BSPH1, C10orf62, C14orf93, C15orf61, C17orf78, C19orf12, C19orf25, C19orf38, C19orf47, C19orf53, C1orf174, C1orf210, C20orf173, C22orf15, C5AR2, C5orf24, C8orf76, C9orf152, CAAP1, CABP1, CALHM3, CALML6,
CAMKK2, CAMLG, CAPG, CAPN12, CAPNS1, CAPS, CAPZB, CARD8, CARHSP1, CARMIL2, CARNMT1, CARS1, CASC3, CASP10, CASP8AP2, CAST, CATIP, CATSPERG, CBR3, CBX5, CCAR1, CCDC12, CCDC124, CCDC22, CCDC62,
CCDC89, CCDC9, CCDC90B, CCL26, CCNC, CCNT1, CCNY, CCT4, CCT6A, CD14, CD160, CD244, CD300LG, CD40, CD70, CD79A, CDH1, CDK11A, CDK11B, CDK5RAP1, CDKL3, CDKN2A, CDS2, CEACAM19, CELA3B,
CELF5, CENPV, CEP164, CEP85, CEP89, CFAP141, CFAP144, CFAP74, CFAP96, CFLAR, CGAS, CGREF1, CHADL, CHD8, CHD9, CHMP4B, CHRNA6, CIDEC, CIMIP2A, CKLF, CKLF-CMTM1, CLCN7, CLEC4C, CLK2, CLNS1A,
CLPP, CLPX, CLTB, CMBL, CNGA1, CNIH3, CNNM3, CNPY3, CNTNAP3, CNTNAP3B, COA4, COASY, COL26A1, COMMD7, COMTD1, COPS4, COQ10A, COQ4, COQ6, CORO1A, CORO7, CORO7-PAM16, COX5A, COX6A1, CPEB3,
CPNE1, CPSF2, CPSF7, CRCP, CRIPTO, CRLF3, CSF3, CSGALNACT1, CSH1, CSKMT, CSNK1A1, CSRNP2, CSTPP1, CTHRC1, CTNNBIP1, CTNND1, CTPS2, CTSB, CTSF, CTSS, CTSW, CWC25, CYP27B1, CYP2F1, DAGLB,
DALRD3, DAND5, DCAF15, DCAF4L1, DCAKD, DCP1A, DCST1, DDAH1, DDRGK1, DDX19B, DDX21, DDX39A, DDX46, DDX55, DEDD, DEFB121, DGLUCY, DHPS, DHX16, DHX30, DHX34, DHX8, DIP2B, DLGAP4, DMAC2L,
DMRTC1, DMRTC1B, DNAAF19, DNAH17, DNAJA3, DNAJC11, DNAJC28, DNAJC8, DNMT1, DOHH, DONSON, DPEP3, DPPA2, DPPA3, DTD1, DTX2, DUS3L, DUSP11, DUSP13B, DYNC1I1, E4F1, ECM2, EDEM2, EEF1AKMT2, EFCAB9,
EFHC1, EFHC2, EHD2, EI24, EIF1AX, EIF2B3, EIF2S2, EIF3A, EIF3C, EIF3CL, EIF3D, EIF4A3, EIF4G1, EIF4G3, EIF5A, ELL3, ELOVL1, ELSPBP1, EMC6, EMILIN2, EMP3, ENDOU, ENTPD1, EPB41L1, EPCAM,
EPOR, EPRS1, EPS15L1, ERH, ERICH4, ERICH5, ERO1A, ERV3-1, ETHE1, EXOC7, EYA3, EZH2, F12, FABP6, FADD, FAM107A, FAM110A, FAM110D, FAM117B, FAM169BP, FAM177A1, FAM180B, FAM194C, FAM209B, FAM222B,
FAM76A, FAM8A1, FAU, FBF1, FBLIM1, FBLN1, FBXL18, FBXL21P, FBXO17, FBXO2, FBXO27, FBXO31, FBXO7, FCAR, FCER1G, FCER2, FCHO1, FEM1A, FGFR1, FGFR4, FICD, FITM2, FKBP5, FKBP6, FKBPL,
FLAD1, FLJ25363, FLNB, FLT3LG, FNTB, FPR2, FRAT1, FSD1, FUT2, FUT5, FUT6, FXR2, FXYD4, FZR1, G6PC3, G6PD, GADD45GIP1, GALK1, GALR3, GAPVD1, GARIN1A, GARIN5B, GATD3, GCDH, GCHFR,
GCN1, GCNT1, GCNT2, GDF15, GDPD1, GET1, GET3, GFUS, GGCX, GHDC, GIGYF2, GIPC2, GLB1, GLMP, GLOD4, GLOD5, GLT6D1, GLT8D1, GMEB1, GMFG, GNA11, GNB2, GOLGA3, GOLGA7B, GOT1L1,
GP1BA, GP6, GPAT4, GPATCH2L, GPCPD1, GPKOW, GPR152, GPR34, GPR4, GPX4, GRB2, GRIPAP1, GSG1, GSPT1, GTF2H3, GTF2IRD1, GTF2IRD2, GTF3C2, GTF3C5, GTF3C6, GUSB, H3-5, HAP1, HAS3, HASPIN,
HAUS1, HAUS4, HBA2, HCRT, HDAC5, HDC, HDHD5, HERC4, HEXIM2, HHAT, HHIPL2, HID1, HIF3A, HIGD1B, HIPK1, HLA-DRB1, HLA-E, HMBS, HMGCL, HNRNPR, HOOK2, HORMAD1, HROB, HSPA5, HSPA9,
HSPB1, HTR1D, HVCN1, ICMT, IFI35, IFNG, IFNGR2, IFNLR1, IFT46, IGFBP4, IGLL1, IHO1, IL34, IL4, IL6R, ILF2, IMMT, IMPDH1, INTS5, IPO11, IPO5, IPPK, IQCE, IRAK2, IRGC,
ISYNA1, ITFG2, ITGA3, ITGA7, ITGAL, ITIH1, ITPA, IVD, IZUMO4, JSRP1, KANK3, KANSL1, KANSL3, KASH5, KATNIP, KCNJ14, KCNK7, KCTD14, KCTD17, KCTD5, KDM4A, KDM4C, KEAP1, KHDRBS1, KIAA2013,
KIF21A, KIF22, KIF23, KIF27, KLC3, KLK14, KMT5A, KPNA3, KPNA5, KRT18, KRTAP10-11, KRTAP5-1, KRTAP5-3, KXD1, KYAT3, L1CAM, LAMC3, LAMTOR4, LAPTM4B, LARS1, LAT2, LDHC, LDLR, LDOC1, LENEP,
LETMD1, LGALS13, LGALS2, LHFPL7, LILRA5, LILRA6, LILRB5, LIMA1, LIMK1, LIPH, LMBR1L, LMNB2, LMTK2, LOC100130932, LOC100505503, LOC390940, LOC647310, LOC729020, LONP1, LRBA, LRIT3, LRRC15, LRRC2, LRRC36, LRRC8A,
LSM11, LSM12, LSM4, LTK, LTO1, LUC7L, LUC7L3, LURAP1, MAGOH, MAP10, MAP1S, MAP2K2, MAP2K7, MAPK1, MAPK14, MAPK8IP2, MAPRE1, MASP2, MATK, MAVS, MCAT, MCEMP1, MCF2L2, MCFD2, MCM4,
MCM5, MDC1, MDH2, MDN1, MED1, MED11, MED12, MED15, MED18, MED25, MEFV, MEI1, MEIG1, MEIOB, METTL3, MFGE8, MGAT3, MGRN1, MIA, MICU1, MIDN, MIEN1, MIER1, MIIP, MKRN1,
MLST8, MMP26, MOGS, MOK, MORC3, MORF4L1, MORN3, MOSPD3, MPHOSPH9, MPV17L, MR1, MRPL15, MRPL35, MRPL38, MRPL4, MRPL45, MRPL48, MRPL52, MRPL53, MRPS17, MRPS21, MRTO4, MSANTD3-TMEFF1, MSH2, MTCH2,
MTDH, MTERF4, MTMR3, MTPAP, MTRES1, MTRNR2L4, MVB12A, MVD, MXI1, MYC, MYCBPAP, MYL11, MYL6, MYLIP, MYO1F, MYPOP, MYSM1, MZT2A, NAA16, NACA, NAGA, NANOGNB, NANS, NAT16, NCAN,
NCCRP1, NCK1, NCKAP1L, NCOR1, NDE1, NDRG3, NDUFA3, NDUFAF1, NDUFAF3, NDUFB3, NDUFB8, NECAP2, NELFCD, NET1, NF2, NFATC2IP, NFKB1, NHP2, NHSL3, NINL, NIPA1, NIPA2, NIPSNAP1, NKRF, NLRP12,
NLRP2, NLRP4, NLRP8, NME2, NME4, NMNAT1, NMRK2, NOA1, NOL12, NOL3, NOMO1, NOMO2, NOMO3, NONO, NOP2, NOP58, NOS1, NOX5, NPEPPS, NPLOC4, NPRL3, NPW, NR1H2, NR1H3, NR2C2AP,
NR5A2, NSD2, NSRP1, NSUN5, NT5C, NT5DC2, NT5M, NUCB1, NUGGC, NUP43, NUP98, NUPR1, NVL, NWD1, NXNL1, OASL, ODF2, OIT3, OLA1, OLAH, OLFM2, OPA3, OPN1MW, OPN1MW2, OPTN,
OR3A2, OR7A5, OSBP2, OSBPL11, OSCAR, OSCP1, OTUB1, OTUD4, P4HB, PABIR3, PABPC4, PAFAH1B3, PAN2, PAPOLG, PAQR3, PARP15, PARVG, PCGF6, PCMT1, PCYT1B, PDCD2L, PDCD6, PDE4C, PDF, PDIA4,
PDILT, PDLIM5, PDP2, PDPK1, PDPR, PDZD2, PES1, PEX1, PEX12, PEX39, PEX6, PFKFB3, PGAM5, PGS1, PHACTR4, PHKA1, PHKG1, PHLDB3, PHYH, PI4K2A, PIAS2, PIGB, PIGH, PIGO, PIGU,
PIK3R4, PIP4P2, PKLR, PKN1, PKN3, PLA2G10, PLA2G15, PLAUR, PLBD1, PLCD3, PLD3, PLEKHA1, PLEKHA4, PLEKHG7, PLIN2, PLOD1, PLSCR3, PLTP, PLXNA3, PMM1, PMS2, PNLIPRP2, PNMA5, PNMA8B, PNPLA2,
PNPT1, POC5, PODNL1, POGLUT1, POLD3, POLQ, POLR2B, POLR2D, POLR2E, POLR2G, POLR3A, PPEF2, PPM1E, PPM1G, PPP1CA, PPP1R14A, PPP1R15A, PPP1R27, PPP3CC, PPP4C, PPP5C, PRAM1, PRAME, PRAMEF16, PRAMEF17,
PRAMEF18, PRAMEF19, PRDX1, PRDX3, PRKCH, PRKCSH, PRODH, PRODH2, PROS1, PRPF8, PRPSAP1, PRR13, PRR23B, PRR30, PRR5, PRR5L, PRRC2A, PRRT3, PSMA6, PSMB2, PSMB5, PSMB6, PSMD12, PSMD13, PSMD9,
PSME4, PSMG3, PTBP2, PTH2, PTP4A2, PTPN11, PTPRS, PUS7, PVR, PXN, PYCR2, PYGL, PYM1, QPRT, QRICH2, QTRT1, R3HDM4, RAB10, RAB13, RAB39A, RAB3GAP1, RABAC1, RABEP1, RABEPK, RABGGTB,
RAD51, RAD52, RAF1, RALGDS, RALGPS1, RANGAP1, RAPGEF1, RASA4, RASGRP4, RASSF2, RBAK, RBAK-RBAKDN, RBM12, RBM14, RBM14-RBM4, RBM5, RBM6, RBMX, RBP7, RC3H1, RCC1L, RDH12, RDH13, REC8, REP15,
RETN, RETSAT, RFX1, RFX5, RFXANK, RGL2, RGS10, RGS20, RHBDF2, RHBDL2, RHEBL1, RHOV, RHPN2, RILPL1, RIPOR1, RLF, RMI2, RMND5B, RND1, RNF111, RNF113A, RNF121, RNF125, RNF149, RNF168,
RNF187, RNF216, RNF220, RNF222, RNF24, RNF8, RNFT1, RP2, RPA1, RPL11, RPL13, RPL3, RPL41, RPL7L1, RPLP0, RPLP2, RPP14, RPP38, RPS10, RPS10-NUDT3, RPS11, RPS13, RPS14, RPS17, RPS20,
RPS26, RPS27, RPS3A, RPS6KB1, RPS6KB2, RPS7, RRAS2, RRP1, RRP12, RS1, RSBN1L, RTKN, RUFY3, RUNDC3A, S100A13, S100G, SAC3D1, SAMD8, SAMHD1, SANBR, SAT2, SAXO5, SCAMP4, SCGB2A1, SCIMP,
SCML2, SCML4, SCN2B, SCNN1B, SCP2, SDF2L1, SDR39U1, SEC13, SEC24C, SELE, SELENOM, SEPTIN4, SERF2, SERPINF1, SERPINH1, SET, SETD1A, SETD6, SGF29, SGTA, SH2B1, SH2D2A, SHBG, SHLD1, SIGLEC10,
SIGLEC11, SIKE1, SIN3B, SIPA1L1, SIRT6, SKIC8, SLBP, SLC11A1, SLC16A5, SLC18B1, SLC19A3, SLC1A6, SLC25A17, SLC25A20, SLC25A23, SLC25A3, SLC25A35, SLC25A41, SLC26A1, SLC28A3, SLC2A5, SLC30A5, SLC30A6, SLC37A4, SLC38A12,
SLC38A7, SLC39A11, SLC39A3, SLC3A1, SLC44A2, SLC52A1, SLC61A1, SLC6A16, SLC6A9, SLC7A7, SLCO2B1, SLX9, SMARCAD1, SMARCB1, SMARCD1, SMIM11, SMIM12, SMN1, SMN2, SMPDL3B, SMU1, SMYD2, SNAPIN, SNF8, SNIP1,
SNRNP25, SNRNP35, SNRNP70, SNRPE, SNRPG, SNU13, SNUPN, SNX10, SNX29, SNX3, SNX4, SNX6, SOX13, SOX30, SPACA4, SPATA12, SPATA31C1, SPATA31C2, SPATA45, SPC24, SPCS1, SPDYE2, SPDYE2B, SPEN, SPESP1,
SPMIP10, SPOP, SPRYD4, SPSB3, SPTBN2, SQOR, SRARP, SRI, SRRM5, SRSF5, SRSF7, SSC4D, ST6GAL1, ST6GAL2, ST6GALNAC1, ST8SIA5, STARD10, STARD9, STEEP1, STIL, STING1, STK11IP, STRADA, STRADB, STRC,
STT3A, STX8, SULT1A1, SULT1A3, SULT1A4, SUMO1, SUMO2, SUN1, SUPT5H, SYCP3, SYNGR2, SYNJ2BP, SYNJ2BP-COX16, SYNPO2L, SYP, SYPL1, SYS1, SYT3, SYTL3, SZRD1, TAB1, TAC3, TACC1, TACC2, TACO1,
TAF13, TAF1L, TAF5, TAF6, TAF7L, TAP2, TARM1, TARS2, TASL, TASOR, TATDN3, TBC1D10C, TBC1D12, TBC1D13, TBC1D20, TBL2, TCAF2, TCEA2, TCF23, TCF25, TCFL5, TCTN1, TEN1, TENT5B, TERF1,
TESC, TESMIN, TEX261, TFAP4, TFCP2, TFPT, TGFA, TGIF2LX, TGIF2LY, THEM5, THOP1, THUMPD1, TIAM2, TICAM1, TIMCC, TIPE1, TIPE2, TIPIN, TJP1, TM4SF19, TM6SF1, TMC5, TMC7, TMCO2, TMEM107,
TMEM11, TMEM115, TMEM120B, TMEM170A, TMEM179B, TMEM184B, TMEM201, TMEM214, TMEM216, TMEM219, TMEM223, TMEM235, TMEM259, TMEM268, TMEM39B, TMEM42, TMEM91, TNFAIP8L2-SCNM1, TNFRSF10A, TNFSF14, TNPO2, TNRC6B, TOE1, TOMM20, TOP3B,
TOR1B, TOR2A, TPST1, TPTE2, TRA2A, TRAF1, TRAF3IP3, TRARG1, TRIB3, TRIM2, TRIM37, TRIM47, TRIM60, TRIM7, TRIR, TRNAU1AP, TRPV2, TSBP1, TSGA10IP, TSPAN15, TSSK4, TTC1, TTC27, TTC3, TTC5,
TTC7B, TUBA3D, TUBA4A, TUBB, TUBB4A, TUBG1, TULP2, TXN2, TXNDC15, TXNDC2, TYK2, UBA52, UBA7, UBB, UBE2D2, UBE2H, UBE2L3, UBE2T, UBE2V2, UBE4B, UBR7, UBXN1, UBXN6, UBXN8, UCMA,
UFC1, UMPS, UNKL, UPB1, UPK2, UPK3A, UPK3B, UPP1, UQCC1, UQCC2, UQCC3, UQCRC1, USE1, USHBP1, USP2, USP30, USP33, USP39, USP44, USP48, USP7, USP8, UTP11, UTP14A, UTP14C,
UTS2, VAMP8, VAT1, VAV1, VCL, VGLL3, VHLL, VMO1, VN1R1, VPS13D, VPS37D, VPS4B, VPS72, VSTM1, VWCE, WDR13, WDR43, WDR45, WDR59, WDR74, WDR81, WDR83OS, WDR91, WFDC3, WIPI2,
WNT8A, WWP2, XG, XPO5, XPR1, YJU2, YWHAE, YY1AP1, ZAR1L, ZBTB26, ZBTB46, ZBTB6, ZBTB8A, ZC3H6, ZCCHC13, ZER1, ZFAT, ZFHX2, ZFP3, ZFP90, ZFYVE1, ZFYVE19, ZG16, ZKSCAN4, ZKSCAN5,
ZMAT1, ZMYND19, ZNF114, ZNF157, ZNF160, ZNF169, ZNF205, ZNF213, ZNF224, ZNF253, ZNF256, ZNF257, ZNF273, ZNF280C, ZNF341, ZNF350, ZNF383, ZNF439, ZNF480, ZNF493, ZNF497, ZNF501, ZNF517, ZNF544, ZNF554,
ZNF555, ZNF562, ZNF573, ZNF575, ZNF587, ZNF598, ZNF605, ZNF611, ZNF615, ZNF619, ZNF625, ZNF627, ZNF680, ZNF688, ZNF69, ZNF708, ZNF766, ZNF771, ZNF774, ZNF785, ZNF808, ZNF843, ZNF844, ZNF92, ZNF98,
ZSCAN2

Gene set: GFI1 (human)
